Organism: Homo sapiens
Source: DSigDB
Evidence: PubChem bioassay activity

Targets (3):
- PPARD (peroxisome proliferator activated receptor delta): Potency 49.4639 uM
- ESR1 (estrogen receptor 1): Potency 30.6379 uM
- PPARG (peroxisome proliferator activated receptor gamma)

Compound: Propranolol hydrochloride
